Disease: Gray platelet syndrome
Species: Homo sapiens
Database: Orphanet rare diseases and associated genes
Description: Gray platelet syndrome (GPS) is a rare inherited bleeding disorder characterized by macrothrombocytopenia, myelofibrosis, splenomegaly and typical gray appearance of platelets on Wright stained peripheral blood smear.
Identifier: ORPHA:721
Parent terms: is a Alpha granule disease

Associated genes (1):
- NBEAL2 (neurobeachin like 2): disease-causing germline mutation(s) (loss of function), PMID:21765411 PMID:21765412
